Organism: Homo sapiens
Source: miEAA, miRPathDB GO Biological process mature

microRNAs (26):
hsa-let-7b-5p, hsa-miR-1-3p, hsa-miR-1180-3p, hsa-miR-125b-5p, hsa-miR-1296-5p, hsa-miR-149-5p, hsa-miR-16-5p, hsa-miR-186-5p, hsa-miR-193b-3p, hsa-miR-218-5p, hsa-miR-221-3p, hsa-miR-30a-5p, hsa-miR-324-5p, hsa-miR-331-3p, hsa-miR-342-5p, hsa-miR-34a-5p, hsa-miR-378a-3p, hsa-miR-4664-5p, hsa-miR-484, hsa-miR-548ac, hsa-miR-548n, hsa-miR-615-3p, hsa-miR-649, hsa-miR-877-3p, hsa-miR-877-5p,
hsa-miR-92a-3p

microRNA set: RNA splicing
